Relations of Homo sapiens GARIN1B in curated interaction databases, through Pathway Commons

GARIN1B interacts with ATF1 (BioGRID) [PMID 25192599]; FUS (BioGRID) [PMID 25192599]; HTT (IntAct/BioGRID) [PMID 23275563]; LZTS1 (IntAct/BioGRID) [PMID 32296183]; PRKN (BioGRID) [PMID 35256949]; STYX (BioGRID) [PMID 33961781].